# RP11-286N3.2

Organism: Homo sapiens
Source: miEAA, NPInter mature

microRNAs (3):
hsa-miR-106b-3p, hsa-miR-20b-3p, hsa-miR-708-3p
